maturity-onset diabetes of the young type 1
Mus musculus, Alliance of Genome Resources disease annotations

A maturity-onset diabetes of the young that has material basis in mutation in the HNF4A gene on chromosome 20.

Identifier: DOID:0111099
Synonyms: Diabetes Mellitus Type 2; Mild Juvenile Diabetes Mellitus; MODY1; MODY, Type 1
Parent terms: is a maturity-onset diabetes of the young
Evidence codes: IEA electronic annotation; TAS traceable author statement

Associated genes (2):
- Hnf4g (hepatocyte nuclear factor 4, gamma): implicated via orthology, IEA based on Hnf4 (Dme)
- Hnf4a (hepatic nuclear factor 4, alpha): implicated via orthology, IEA based on HNF4A (Hsa), Hnf4 (Dme) | implicated, TAS (Hnf4a<tm1.1Gonz>) PMID:16377800
